Organism: Danio rerio
Source: Gene Ontology annotations
Aspect: cellular component
Evidence codes: IBA biological aspect of ancestor; IEA electronic annotation; ISS sequence or structural similarity

Genes annotated directly (5):
- ift20 (intraflagellar transport 20 homolog (Chlamydomonas)): part of, ISS
- ift22 (intraflagellar transport 22 homolog (Chlamydomonas)): part of, ISS
- ift70 (intraflagellar transport 70): part of, IBA
- ift74 (intraflagellar transport 74): part of, IEA
- ubxn10 (UBX domain protein 10): colocalizes with, ISS

Genes annotated directly: part of, ISS; IBA (6):
ift56, ift54, ift46, ift38, ift172, ift57

GO term: intraciliary transport particle B
The larger subcomplex of the intraciliary transport particle; characterized complexes have molecular weights around 550 kDa.
Identifier: GO:0030992
Synonyms: intraflagellar transport complex B; intraflagellar transport particle B
Parent terms: is a protein-containing complex; part of intraciliary transport particle
